Organism: Homo sapiens
Source: Rat Genome Database Pathway Ontology annotations
Evidence codes: EXP inferred from experiment

Genes annotated directly: EXP from SMPDB (60):
KCNQ1, TNNT1, KCND3, PLN, KCNJ3, TNNI3, SNTB2, PRKACA, ADRB1, SNTA1, KCNA5, AGTR1, ATP1B3, CACNA1G, TNNI1, ABCC8, TPM1, TNNC2, TNNC1, SLC8A1, CACNA1H, TNNT2, KCNJ4, KCNIP2, SNTB1,
FXYD2, KCNJ5, ATP1A2, TPM2, KCNE2, ABCC9, DLG1, ATP1B4, KCNJ8, CACNA2D2, CHRM2, ITPR1, PRKAR1A, CACNA1C, ATP2A2, KCNE1, TNNI2, CACNB1, PLCB1, RYR2, ALG10B, HCN4, KCNH2, KCNJ2, ATP1B2,
ATP1B1, KCNJ11, ATP1A4, SCN5A, ATP1A1, TNNT3, MYLK, KCNK1, ATP1A3, CALM1

Pathway: propranolol pharmacodynamics pathway
The pathway of propanolol-target interaction and of the biochemical or physiological responses to drug. The drug is non-selective blocker of adrenergic receptor beta. Genetic variations can cause differences in the response of the organism to the drug.
Identifier: PW:0001854
Parent terms: is a propranolol drug pathway
